microRNA set: C-type lectin receptors (CLRs)
Species: Homo sapiens
Database: miEAA, miRPathDB Reactome mature

microRNAs (17):
- hsa-miR-331-3p
- hsa-miR-653-5p
- hsa-miR-6760-5p
- hsa-miR-23b-3p
- hsa-miR-651-3p
- hsa-miR-8053
- hsa-miR-145-5p
- hsa-miR-6716-5p
- hsa-miR-892b
- hsa-miR-200b-3p
- hsa-miR-6717-5p
- hsa-miR-324-5p
- hsa-miR-887-3p
- hsa-miR-493-3p
- hsa-miR-200c-3p
- hsa-miR-548au-3p
- hsa-miR-429
